# SG_12 iModulon

Organism: Synechococcus elongatus PCC 7942
Source: iModulonDB, dataset elprecise300
Method: independent component analysis of an RNA expression compendium
Expression variance explained: 0.25%

Member genes:
- HTX97_RS00010
- Synpcc7942_0006
- Synpcc7942_0718
- Synpcc7942_0754
- Synpcc7942_1540
- Synpcc7942_1856
- Synpcc7942_2194
- Synpcc7942_2575
- Synpcc7942_B2619

Category: single_gene
